# PMC3510170-pone.0049887.s006.xlsx-Sheet1-Genes Up-Regulated By Low Dox And High Dox Treatments

Organism: Homo sapiens
Source: Enrichr library Rummagene signatures
Set type: gene sets mined from supplementary tables of open-access papers
Resource: https://rummagene.com/

Labelled up (167):
ACAD8, ACVR1B, AKAP1, AKAP12, AP3S1, ATG101, ATP1A1, B2M, CADPS2, CAMKK2, CBLL1, CBLL2, CDC14B, CDC14C, CDC25A, CEBPD, CERS6, CHKA, CHN2, CHPT1, CKAP2, CKB, CLGN, CREB3L2, CYP2U1,
DBI, DCXR, DGKE, DHCR7, DNAH5, DNAJB9, DUS1L, EAF2, EFNA5, ERN1, ERRFI1, F2RL1, FADS1, FADS2, FAM43A, FASN, FBXO31, FGD4, FOSL2, FYRD1, FZD5, GCH1, GLUD1, GLUD2, GLUL,
GPAT4, GRHL2, H2AZ1, HBEGF, HERPUD1, HMGB2, HOPX, IGF1R, IQUB, JADE1, KDM7A, KLF15, KLF4, KLF6, KNSTRN, LDLR, LIFR, LONRF1, LRIG1, LRRFIP2, MAF, MALT1, MFSD6, MICAL2, MORC4,
MTMR9, NANS, NAT1, NAT2, NBN, NEDD4L, NFIL3, NFKBIA, NNT, NR4A1, NR5A2, ORM1, ORM2, OSGIN2, OTULINL, PACSIN2, PARP12, PDLIM1, PDZD2, PDZRN3, PER1, PHACTR2, PICALM, PNMA1, PPFIBP1,
PPM1B, PPP1CB, PRKAB2, PRKAR2B, PRR15L, PTPRN2, PXYLP1, PYGB, RALGPS2, RALY, RANBP10, RANBP2, RDH10, RHOB, ROR1, RPN1, SAT1, SCAP, SGK1, SHROOM3, SIPA1L2, SLC15A2, SLC16A9, SLC1A1, SLC26A3,
SLC2A14, SLC2A3, SLC31A2, SLC35F2, SNAI2, SOCS2, SPOCK1, SRD5A1, SSR3, SSX2IP, STEAP4, STYK1, TACC2, TASP1, TBC1D8, THOC5, TIPARP, TMCC3, TNFRSF10A, TNFRSF10B, TNFRSF10C, TNFRSF10D, TPD52, TPM1, TSC2,
TSC22D1, TSPYL2, UBE2G1, UBE2J1, VCL, VLDLR, WDR41, WIPI1, WNK3, WWC1, ZBTB1, ZNF189, ZNG1A, ZNG1B, ZNG1C, ZNG1E, ZNG1F

Study: PMC3510170
